Disease: Hyperlipoproteinemia Type IIa
Species: Homo sapiens
Database: DisGeNET, all sources
UMLS: C0745103
Class: Disease or Syndrome

Score 0.3 or more (16):
LDLR, EPHX2, APOE, ABCA1, APOA2, GHR, APOB, PON1, LPL, CETP, HMGCR, PON2, APOA4, LIPC, APOC3, PPP1R17

Score 0.1 to 0.3 (4):
- PCSK9 (proprotein convertase subtilisin/kexin type 9)
- LPA (lipoprotein(a))
- LDLRAP1 (low density lipoprotein receptor adaptor protein 1)
- MIR6886 (microRNA 6886)

Score below 0.1, mostly text-mined (181):
MYBPC3, TPM1, APOA1, EGF, MYH7, STAP1, LIPA, ACTB, HLA-C, TNF, TNNI3, TNNT2, SLCO1B1, ANGPTL3, ABCG5, HLP, AGT, ALOX5AP, CAD, RUNX1, CD28, CCR4, COL9A1, COL9A2, COL9A3,
COMP, CRP, CYP7A1, ACE, F3, NR3C1, HPD, CXCR1, MYH2, ABCB1, SCN8A, SELE, SORL1, TIMP1, PLA2G7, CCN6, MYL9, MYL12A, AGO2, VSX1, CHDH, ABCG8, MYL12B, MIR505, ABCA2,
ABO, ACTC1, ADH1A, ADPRH, ADRB3, AFM, ALB, ALOX5, ANXA5, APOC2, APOH, ATP2A2, BAAT, BRCA2, BTF3P11, C4BPA, C4BPB, CALM3, CD59, CDH3, COX7B, CRABP2, CTLA4, CUX1, EDN1,
CELSR2, ESR1, EXT1, EXT2, FGB, FXN, FTH1, GLB1, GCLC, GPX4, CXCL3, GSS, HCLS1, HLA-DRB1, HSPG2, ICAM1, IL1B, IL2RB, IL4, IL4R, IL6, CXCL8, IL18, ITGB2, KDR,
KIR2DL1, STMN1, LCAT, LRP1, MARS1, MITF, KMT2A, MMP1, MMP2, MMP3, MMP9, MTR, MTHFR, MYCN, NOS3, NPC1, NPPA, OCA2, OLR1, TNFRSF11B, SERPINE1, PLN, POR, PRH1, PRH2,
REN, ROS1, SORT1, S100A12, SCNN1A, SDC2, SLC2A1, SLC22A3, SMARCA4, SP1, SREBF2, STAT1, TCF3, TGFB1, THBD, TNFRSF1B, TNNT1, TXN, USF1, USF2, VLDLR, FGF23, APOL1, KHSRP, PDE5A,
PEA15, LIPG, TJP2, ABCG2, ABCG1, MVP, TRIB1, SRCAP, PSIP1, COG2, TBC1D9, PLA2G15, SACS, SIGLEC7, MYLIP, NPC1L1, HDL3, SLC29A3, ACSS2, PLAAT1, JPH3, SEMA6A, LPAL2, SLA2, ACCS,
APOA5, RBM45, PNPLA5, PHACTR1, MIR130A, DALIR
